Organism: Homo sapiens
Source: ChEA3 tissue library, breast
Content: genes co-expressed with the factor in samples of this tissue

Co-expressed genes (300):
TNFRSF9, ZBTB8B, ZNF843, AC019109.1, ANXA13, RFTN2, APOBEC3D, SCIMP, FAM90A24, CTC-543D15.1, TLL2, ACSL6, PRDM7, ZIK1P1, HMGB1P39, ARHGAP42P5, RP1-34L19.1, FBXW12, USP17L9P, RP11-432M8.5, PRR23C, IZUMO2, USP17L11, ZNF583, RP11-597D13.7,
ARHGAP42P4, CEACAM20, FAM153B, RYR3, SLC60A2, AP5S1, SLC26A8, LCTL, AICDA, CHST5, TRMT9B, CTD-2651B20.5, SLC27A5, MTND2P12, IDO2, OR51E2, ABCB5, CPNE6, ZNF835, AP4S1, CTD-2006C1.13, CFAP68, SPMIP8, RUNX3, DRAXIN,
FRMPD2, OR7E155P, ZNF225, UGT3A1, NLGN4Y, SNX29P2, COQ6, TMEM239, PSPN, ASB18, EFHC1, SLC35F4, SV2C, RP11-339B9.1, OR7D2, IL10, ANKLE1, RASGRP4, SLC44A3-AS1, RP3-422G23.4, ATCAY, OTUD4P1, ZNF726, BSND, FAM90A10,
RP11-74M13.4, TUBB8P5, TM2D1, NCBP3, MST1L, CTBP2P4, EIF4E1B, FTLP6, MAS1, MORN3, SUN3, ZNF713, CTD-2530H12.5, C5orf47, SLC7A14, BST1, DUX4L32, POLR3K, FGF22, VNN3P, GLB1L, ZNF620, AADACL3, C2orf81, RNF125,
IGKV1OR1-1, C2orf92, KIAA2012, NICN1, NMNAT1, FAM90A12, FAM161A, SLC22A9, ACBD7, SYT6, ZNF660, AC008072.1, LRRTM4, CH17-60O17.11, IGHVII-44-2D, SLC17A4, FAM90A2P, KLHL30, ASPA, ZSCAN5A, AC025335.1, GUSBP5, MTCO1P25, FRMPD3, AC005154.7,
RPL3P11, CCDC30, AC006335.11, FFAR1, MROH8, USP4, ZG16, UQCRHL, ZNF90, USP9YP4, PSORS1C1, CCNB3P1, GLRA1, FBXO48, ZNF716, TUBB1P1, KLF17, SLC2A5, RP11-687F6.4, SCAI, USP17L17, SCN3B, HYKK, RP11-111M22.2, RP11-46D6.4,
TMEM132B, CTCFL, RP11-1281K21.3, RP11-191H23.1, RP11-455G16.1, LRRC74A, RGSL1, AC068279.3, SMG1P7, KCTD19, USP17L8, YWHAQP5, TTLL9, RP1-95L4.3, NR5A2, BRCC3P1, LRRC37A5P, RP5-1000K24.2, OR13I1P, SAG, FUT2BP, LRRC2, EEF1GP5, RP11-169L17.3, OR13K1P,
TMEM238L, RP11-301G19.2, AL365202.1, CHST6, ZFP37, RP11-81B10.2, WFDC8, ZNF90P1, ZNF543, CRX, C12orf60, DENND2A, PNPLA1, RP11-272G22.3, RP11-811I15.1, ARPIN, SLC24A4, MAGI2, ATP6V0A2, LRTOMT, XRCC6P5, IL12RB1, NKX2-4, SPEM2, RP11-61K20.1,
STRADBP1, POLR3GP2, OR10AA1P, FAM90A4P, CFAP221, RP11-567B20.1, IYD, ZNF566, MRLN, TMEM169, GSTA11P, SPEM1, CTD-2037K23.1, FAM90A22, RP11-384D10.1, RP11-46P12.1, AC018735.1, LRRC74B, OR2AQ1P, LL22NC03-84E4.11, RP11-46D6.5, RP11-537H15.4, LRP2BP, IFNWP4, RP11-72M10.4,
AK6P1, CFL1P1, RP11-23B5.2, TCF21, RP11-446H18.1, HAUS8, OLAH, RP11-344A7.1, KRT18P38, RP11-56P9.6, AC017081.2, IGHEP1, HYAL4, HIGD1AP17, HMGB3P2, NMUR1, SYT15, MATN1, LILRA5, RP11-211A18.1, SPZ1, CDH8, CEP19, FRMPD2B, POU4F3,
USP17L15, FADS6, WHAMM, PRELID3A, HTRA4, KB-1027C11.4, CLEC4GP1, SAPCD2P3, ZSCAN10, PPP5D1P, MTCO3P21, CPQ, UNGP1, LRRC57, MADCAM1, RP11-393N4.1, HSPE1P10, ZNF554, MTCP1, RPL7P22, ALG11, MSS51, OR5BJ1P, PSORS1C2, NF1P6,
ACOXL, IZUMO1, STX1A, CTD-2126E3.5, GALR1, TMEM72, PMCHL1, KIF6, ZNF345, OR7E111P, CRIPTO, MCTP2, RP11-586E1.1, MAP1LC3C, DNAAF6, RP11-640M9.4, MEIOC, CYB5R5, NKAP, AS3MT, CTC-360J11.7, TUBB8P11, ZSCAN22, RP11-153I24.5, NPAP1

Transcription factor: VSX1 (visual system homeobox 1)
